TP73 (tumor protein p73)
Homo sapiens, LncTarD

Negatively regulated targets (1):
- MIR607 (microRNA 607): Cervical cancer, cell proliferation(-);cell migration(-);cell invasion(-); PMID 31432138
